InterPro Predicted Protein Domain Annotations
Organism: Homo sapiens
Source: Harmonizome
Protein domains predicted for gene products based on sequence similarity to known domain signatures

BCAR1 (Breast cancer anti-estrogen resistance protein 1)
RPS21 (Ribosomal protein S21e, conserved site)
TYMP (Glycosyl transferase family 3, N-terminal domain)
MMS22L (Protein MMS22-like, N-terminal)
AVEN (Cell death regulator Aven)
CDC123 (Cell division cycle protein 123)
PTS (6-pyruvoyl tetrahydropterin synthase, histidine active site)
AP1B1, AP2A1, AP2A2, AP2B1, COPG1, COPG2 (Coatomer/calthrin adaptor appendage, C-terminal subdomain)
KCND1, KCND2, KCND3 (Potassium channel, voltage dependent, Kv4)
GALM (Glycoside hydrolase-type carbohydrate-binding, subgroup)
MPHOSPH6 (M-phase phosphoprotein 6)
ACOT1, ACOT2, ACOT4, ACOT6, BAAT (BAAT/Acyl-CoA thioester hydrolase C-terminal)
CALCR, CALCRL (GPCR, family 2, calcitonin receptor family)
ADA (Adenosine/adenine deaminase)
NDUFAB1 (Acyl carrier protein (ACP))
PIF1 (DNA helicase Pif1 like)
AP2S1 (AP-2 complex subunit sigma)
ALDH18A1 (Delta l-pyrroline-5-carboxylate synthetase)
ICA1, ICA1L (Islet cell autoantigen 1/Ica1-like)
TMPRSS9 (Transmembrane protease serine 9)
RRM1 (Ribonucleotide reductase R1 subunit, N-terminal)
FAM220A (SIPAR domain)
GTF2H4 (Transcription factor TFIIH subunit p52/Tfb2)
TACO1 (Transcriptional regulator TACO1-like, domain 3)
CLU, CLUL1 (Clusterin-like)
ATP12A (Potassium-transporting ATPase alpha chain 2)
CRYL1, EHHADH, HADH, HADHA (3-hydroxyacyl-CoA dehydrogenase, conserved site)
UBXN8 (UBX domain-containing protein 8)
MTHFR (Methylenetetrahydrofolate reductase)
RPS8 (Ribosomal protein S8e, conserved site)
